Set: Supernumerary nipples
Species: Homo sapiens
Database: Enrichr library Rare Diseases AutoRIF Gene Lists
Set type: genes associated with a disease
Resource: https://amp.pharm.mssm.edu/geneshot/

Genes (34):
- AIDA (axin interactor, dorsalization associated)
- AMT (aminomethyltransferase)
- ATM (ATM serine/threonine kinase)
- BBX (BBX high mobility group box domain containing)
- BRCA2 (BRCA2 DNA repair associated)
- CD47 (CD47 molecule)
- CEACAM5 (CEA cell adhesion molecule 5)
- CHAT (choline O-acetyltransferase)
- ERBB4 (erb-b2 receptor tyrosine kinase 4)
- F5 (coagulation factor V)
- GPC3 (glypican 3)
- GPC4 (glypican 4)
- HOXA13 (homeobox A13)
- HOXA3 (homeobox A3)
- HOXD13 (homeobox D13)
- IGF1R (insulin like growth factor 1 receptor)
- IGF2 (insulin like growth factor 2)
- KY (kyphoscoliosis peptidase)
- LGR5 (leucine rich repeat containing G protein-coupled receptor 5)
- MAK (male germ cell associated kinase)
- MKI67 (marker of proliferation Ki-67)
- MVP (major vault protein)
- MYC (MYC proto-oncogene, bHLH transcription factor)
- MYCN (MYCN proto-oncogene, bHLH transcription factor)
- NRG3 (neuregulin 3)
- PCNA (proliferating cell nuclear antigen)
- PIGN (phosphatidylinositol glycan anchor biosynthesis class N)
- PKD2 (polycystin 2, transient receptor potential cation channel)
- POLE (DNA polymerase epsilon, catalytic subunit)
- PTER (phosphotriesterase related)
- REN (renin)
- RHO (rhodopsin)
- SNN (stannin)
- SRI (sorcin)
